PMC6923575-NIHMS1531599-supplement-Table.xlsx-S4-Table S4 Unique MYC SV In CoMMpass Samples MYC
Homo sapiens, Enrichr library Rummagene transcription factors

Study: PMC6923575
Set type: gene sets mined from supplementary tables of open-access papers
Resource: https://rummagene.com/

Genes (38):
ADCY7, ANKRD46, ATF6, BUB3, CCL2, CPEB4, CYRIB, DEPTOR, DUSP22, FUT8, GCDH, GLCCI1, HGF, MAGI2, MEI1, MGAT3, NAV2, NFE2L3, PCMTD1, PDK1, PRDM16, PRL, PRR5, RALYL, RASA2,
RFT1, RIMS2, SCAMP5, SGCA, SIRT5, SNX5, SUSD3, TBC1D9, TCF3, TIMD4, TMCC2, USP6NL, WASF2
